Gene list: OCILY3
Species: Homo sapiens
Database: Harmonizome dataset CCLE Cell Line Gene Expression Profiles
Set type: cell line
Association: gene-cell line associations by differential expression of gene across cell lines
Measurement: gene expression by microarray

High expression (817):
CXCL13 P2RY14 CLECL1 MYOCD LOC401134 TMIE ZC3H12D LOC554206 SLC25A41 BATF ZNF547 AIM2 TFEC JADE3 ZNF814 TAF1L IL16 TCFL5 AEN NCF2 ARHGAP17 CD40 ZNF35 ZNF619 ZSCAN2
ZNF586 STK4 APLF LOC285847 CXCL10 SS18L2 NFKBIE C11ORF48 OR2M4 ZNF124 SPIB LOC100505650 PARP15 SPIC ASMT NAPSB IL12B CNTN6 RAB29 AICDA NOVA2 RGS13 MAP3K8 MNMIP1 LINC00474
FAM181A-AS1 EPM2AIP1 PKIG SELL GTF3A SEC61B TOP1 MRPS11 FOXP1 PGLYRP3 NR6A1 HEATR3 TRMT44 RASGRF1 RACGAP1P1 LRRC37A5P TIMM10 RTCB UBL7 LSM6 POLR3K TRIM61 ZNF253 KREMEN2 C3orf38
MTMR6 DUSP15 RSPH14 EIF1AY UNC119 ZNF587B SNRNP25 ARHGAP25 ARK2N LOC283914 PDIA2 SLC25A12 HELLS EPB41L5 FGF14-IT1 SP140 FAM209B IDH3A ANAPC10 MPEG1 BID BRD7P3 CCDC12 ASPHD2 FCHSD2
CFAP91 NAA15 PARM1 DDX31 ZNF136 PPM1L HTR3A LOC286177 LYAR CREB1 C3orf22 SLBP CCT8L2 ZNF385C NLRP7 LORICRIN TAGAP ZNF8 ST7-AS2 ANKRD12 IZUMO2 ZNF267 TAS2R16 IL12A CXCL9
GEN1 CBARP C4orf46 NABP1 MACROD2 RAB3GAP2 FIRRM GEMIN8 SET PDZD9 GARIN5B TXNL1 IL10RA U2AF2 NAF1 TUSC2 KLHL14 TRAV21 ZNF320 ME2 ZNF32-AS3 MDFIC POU5F1P4 PRMT3 IL2
ANKRD53 TRAV36DV7 ZNF343 PRMT9 CYB561A3 JMJD4 RUBCNL PIAS2 RAB33A POU3F1 LINC00494 TRAV30 ZNF260 C1orf87 SMARCA5 PRPS1L1 C12orf42 SPATA31D1 OTUD4 CD83 TBC1D22A USP38 CALHM4 PBOV1 CYB5R2
MRPS25 PMAIP1 HCK ELAC1 ZNF195 ZNF91 FAM47B NUP58 ADGRE3 CD300LG PHF24 EPHB1 PRMT1 GPALPP1 TNF MRPL19 ST20 OR1J2 HIVEP3 NLGN4Y IER3IP1 TRAV20 HSD3B2 MEPE TEKT5
ABCE1 NUFIP1 CYB5R4 DENND1C TRAF3 PAX5 MTERF3 CEP295 LOC285740 GCDH CD37 HYDIN EXOSC7 F5 CD1C FHL5 LOC100505549 TADA1 ZNF891 GLRA1 GHSR FEZF2 GORAB GTSF1L TICAM1
MAP3K19 ZNF710 POMK SLC13A1 LOC100507250 BCL2A1 LACRT MTMR14 POLA2 ODF1 FMO1 CCDC28B NIBAN3 CMC1 CFLAR SLC15A3 METTL21A GMIP MIR17HG PTPN1 ZPBP CSK CDKN2AIP LINC00528 MCM8
TSSK4 SLC25A17 HIPK4 PPP1R16B ZNF254 CAMK4 FBXO40 CLPX KDM2B LRR1 LOC100652911 SNX11 RAB30 SYT12 GCFC2 TREX1 ZNF639 TSPAN33 LAMB4 FIGLA PPIG LOC729164 LRTM3 UFSP1 FDXACB1
RBL1 BEND2 LHFPL3 CD80 PPP4R2 TRNT1 GCGR PLK3 OR51I2 DPH3P1 LOC100506489 ADAM30 NAA25 ZNF480 WDR89 MYD88 KCTD19 LOC730101 RPUSD2 EBI3 TRMT61A MDN1 IVNS1ABP NOAZFP SRF
DNAJC2 ARPC5 HDHD5 IL36B TOMM6 MIR155HG POLR1C ZNF614 KLHL18 PSMA3 DMD LYSMD2 LSM3 ZNF416 SELENOH ZNF182 CCL17 HLF NEK4 NUDT17 MAD2L1 ADNP2 ZNF420 FBRS CACNA1B
ATP5F1A FAIM IER5 CXCR5 IGLV3-19 DTHD1 SNN STK33 SWAP70 ZNF671 TRAF4 TADA2A MCM5 ADAM7 ZC3H11D TMEM252 WDR87 DZANK1 SMC6 PCNA PTGDR UVRAG-DT NLRP2 LOC283856 RTTN
FGF17 CCDC66 MPHOSPH10 ACAA2 CCL22 TOX2 LINC01148 ZNF107 CHCHD4 MAP9 RASSF2 ZNF180 P2RX2 P2RY13 C11orf96 RSL1D1 ZFYVE26 FNBP1 RPL14 PTH ZNF551 PRDM2 NFKBID PPAN MIR4453HG
CHRNE PSMA4 BCL2 VAV2 RASGRP1 TIPIN CCR7 ALG13 ZNF230 SIGLEC10 RAP1GDS1 NSL1 RSRC2 ZBTB49 ESF1 GUCA1A LOC100507065 PP2D1 SMYD2 ZNF682 TANK PASK LOC100506882 RFPL3S PACC1
MRPL46 GRWD1 RBM26 POLD3 CEBPZ LOC100507391 HDIP1 XRCC2 ZNF675 LOC285627 BCKDHB SNAPC4 UBE3D MTFP1 ZNF101 PAK6-AS1 RFXANK FKBP1A EGFEM1P ITIH1 TXNL4A AFF3 METTL18 PIM1 GARIN2
LOC730236 SCGB2B2 WDR75 TCF4 NXT2 MC3R LINC00458 STK38L MND1 SLC22A12 METTL5 PPIL1 FMO2 CNTNAP4 KCNQ4 ZNF43 TLR10 TRIM40 MOB1A ZNF14 KCNH4 URB2 TSLIG2 LOC155060 FAM30A
HSCB ZNF493 ZNF227 GABRR2 ZNF823 CELF1 TREML2 ANKAR LRRC63 KCNA3 TEX11 GEMIN7 SPMAP2 FES KRTAP2-4 MSL3 ZNF575 SGO1 WDFY4 TNFRSF13B TP53RK IQSEC3 IGSF6 LINC00410 ADGRG4
MBD2 EIF1B ZNF816 EXOG POLG LOC100134368 CNR2 ZNF383 CCL11 IL4I1 TTI1 RPP14 EXOSC8 HAUS1 ATP1B4 ZNF100 EED RRH DOP1A LOC286190 ZNF561 TIGIT TSHZ1 ZNF460 BCL11A
FEN1 RASGRP3 UBP1 MNS1 ST6GALNAC4 DYNC1LI1 LINC03040 LOC283038 ZNF527 DNAAF6 PI4K2B DAOA-AS1 CXXC1 KAT14 ARHGAP24 RFXAP ZNF134 GNL3 TAAR1 CYBB POLDIP3 UCP2 RBFA SLC2A13 PNOC
KPNA3 L3MBTL2 LOC284933 PLEKHO1 NPR2 LTA WNT1 NCAPG AFG2B ZNF92 RGS1 TYK2 ZNF45 GJD2 BYSL NEU2 CYRIB UCHL5 GLP2R RPS19BP1 IL21R RRP15 LTB ERH SNRPB2
IRAK1BP1 FAM218A AQP9 SIM1 NOL8 C6orf58 TMA16 CACNG5 THOC7 CHRNB3 SLC35G3 SLC25A19 DEFA5 MCAT MED4 NFKB1 SLC66A2 CRTC2 NMRK2 RASL10B MKNK2 NLRP9 MAGOHB RC3H1 TIMM21
OR7C2 TTK MIEF1 GYPA TUBB4A LOC100270804 ZNF700 RNASEH2C ENAM PIK3C3 REXO6P PHOX2B ZNF430 ZNF529 CYLC2 DDX6 SDAD1 FANCA ST7 H2AX CECR2 KBTBD8 KCNIP2 MS4A1 TSEN2
CCDC126 FSTL5 PCIF1 MTFMT WDR43 ECE2 ZNF441 ART5 ZNF138 IDO2 C1orf74 LINC00102 MYL2 LOC100506302 TIMM8A UCN3 NPRL2 GRM7 BPIFA4P DIS3 NFX1 RBBP6 LINC01550 IL7 ZNF563
LARP7 LOC145845 PZP BRCA1 CNDP2 GATM TMPRSS12 EBLN2 RIF1 ANP32E ZNF576 RANBP1 TTTY15 IZUMO4 FCAMR USP36 LOC100505776 CENPM ITGAX ZNF589 SH3TC1 MGAT3 TASL MIS18BP1 ATRIP
PIK3CD-AS1 ID2 AKAP17A MAN2B1 ZFP82 CSTF1 SNAP47 ST3GAL2 ZNF207 HRH4 ZNF281 TECTB OR1F2P STH DENND1B MARCHF1 TGIF2 STARD6 ZBED8L GTPBP8 COMMD8 BATF3 ACTG2 ZFAT SLC34A1
KISS1R LILRA3 ARL5A LOC541472 MNDA NPHP3-AS1 TRMU BLNK LINC01558 C9orf163 SLC25A31 MS4A4A MBD1 ZC3H12A TTLL10 EXO1 CCDC172 RPAP3 POLR1B GRIK1-AS2 NOC3L ACTL7B CCNE1 ZNF583 ENOPH1
ZNF26 ADORA2A-AS1 PTGER4 TEX55 MED26 GPR62 HSPH1 ZNF200 MASTL PARD6G LINC00184 RIPOR2 DDX4 PINX1 AGXT2 SPINDOC RECQL5 C19orf25 PLEK SRFBP1 ZNF562 GLRA2 TMEM243 OPN5 ZNF23
GNPAT CDCA2 ZNF804A PAXIP1 CBX6 NLE1 NPAS4 ANKRD31 OMD IGLV3-10 SRSF2 RIBC1 SLC16A11 NFKBIZ SH3BP5 ANGEL2 SNCAIP LCP1 POLR1D G6PC1 GPATCH2 BCL2L13 RFTN1 ANKRD33B PIM2
LINC00515 LINC00158 YAF2 ZNF93 LINC00445 POLR3H TMEM268 GSPT2 CRB3 PLD4 CYP11B2 THEM4 ABHD13 LIMD2 AFMID CCDC117 D21S2088E EPYC LOC400958 IRF5 SCN2A GRK3 SLC4A5 TGDS NOP56
BMF LINC00161 TMEM192 IL19 ZFP1 DEK BLK ZNF526 LOC285819 KIAA1586 LOC100130331 ATF3 MOG UBL4A INE1 UQCR11 LOC100128374 IL4 DEPDC4 SMCR5 OSER1 CHCT1 KRTAP9-3 IQSEC1 LINC02961
CTRB2 LOC284294 DNAAF2 KATNA1 STPG3 DHRS7C FASTKD5 ZNF57 LOC284798 RRP7A CTNNBL1 GABRA4 FAM187B MLH1 TMCO5A CDC25A CFAP47

Low expression (258):
RELL1, TMEM59, PLD3, HMCES, GPR20, RETREG2, ALKBH5, DDIT4, LOC100506286, SETMAR, PUM1, CUTA, WHR1, ERGIC1, SUMF1, PSAP, NPLOC4, PLA2G15, GOLGA3, KDM4A, SUOX, P2RY4, ATG9A, LDLR, TPMT,
KIFBP, CRYBA1, ZNF697, PPDPF, IGSF21, SLC39A7, CYB5D2, ZFAND2B, IER2, ACVR1B, PNKD, GPR107, AGPAT1, KIAA2013, HTR1D, TXNDC12, PHF1, LOC100289495, GNS, ODAD4, VPS37B, MFAP3, TRIM8, TMEM219, BSDC1,
SERINC1, CD58, CAMSAP1, RAB2A, FOXO3, DDAH2, RTN3, TMEM44, PTTG1IP, TMEM88, LEPROT, TM2D1, NR1H3, ACOX1, SLC6A9, NEIL1, WBP1L, KIAA0319L, C14orf93, CEP57L1, VPS26A, ZNF629, MMP7, NOS2, NUCB2,
MBOAT2, ACADVL, ZMYM1, PNMA1, RBFOX2, MIGA1, AVPI1, ZNF436, PSEN1, CTNNBIP1, CSNK1A1, PRMT2, GOLGA2, CRY1, MXI1, OS9, CST3, MAN1B1, FLII, RNF149, ECHS1, H1-10, BAG6, HOATZ, PLCH2,
MYL3, LOC100506858, CCDC102A, MIER2, TXLNA, CARMIL1, LINC00311, UPP1, MFN2, CRNDE, FAM9B, RHOC, HSPA1B, MBTPS1, RTN4, LOC100507277, ERLIN2, LEMD2, PCYOX1, SMAD5, FAM8A1, PIGK, HADHB, TMEM14C, PTMS,
HS1BP3, CEACAM19, NUDT12, VAMP3, DHRS7B, KRT27, HOXA3, PIMREG, YIPF1, FNIP2, CAMK2G, NBR1, ABHD16A, SLC30A7, PPT1, GBF1, RNF167, NFIL3, KLF3, USP33, PJA2, WIPF2, STK11IP, MAPK7, BMP4,
INPP5A, COG1, MCU, PPFIBP1, UROD, AUH, RAB20, CDK20, NECTIN2, SYNJ1, VMA22, USP22, CTSD, MYADM, GOT1, PRM2, ZNHIT1, HEBP1, ATP6AP1, UBE3B, SPACDR, ANKLE2, TMEM127, SCN1B, LAMP1,
TM9SF3, REEP3, SPACA4, SBF2, CDC42EP4, KPNA6, GLTP, KLC4, TAX1BP1, TNRC18, PPY2P, LY6E, LMO2, SLC35B2, NXPH4, SHC1, TUFT1, NFE2L1, ZNF558, MEX3D, RAB11FIP1, PKN2, HARS2, LDLRAP1, CLDN12,
AHCYL1, SMAD5-AS1, SDSL, FXYD4, SNX33, TEAD1, YWHAH-AS1, BCAP29, DYNC2I2, LCMT2, EXTL2, CD63, GUCY2D, ASAP2, SEPTIN9, NQO2, SEC11A, ZNF232, GAS2L3, RALB, PACSIN3, TTYH1, NPBWR1, KANK2, ZC2HC1B,
MTX3, BOLA1, GNG5, PEMT, C5orf15, CCDC121, RETREG3, FGD1, WDFY3, ARRDC4, CDC42BPB, ARPIN, NUCB1, ZMPSTE24, ITFG1, DNAL4, TRIO, CLTC, UBE4B, CD276, WDR45B, KASH5, TNFRSF1A, DNAJC1, RAC1,
YJEFN3, ITM2B, DRC4, IGF2R, YWHAZ, HIBADH, MAP4K3, UFSP2
